GO term: cellular bud
Species: Candida albicans SC5314
Database: Gene Ontology annotations
Description: A protuberance from a cell of an organism that reproduces by budding, which will grow larger and become a separate daughter cell after nuclear division, cytokinesis, and cell wall formation (when appropriate). The daughter cell may completely separate from the mother cell, or the mother and daughter cells may remain associated.
Identifier: GO:0005933
Parent terms: is a cellular anatomical structure
Child terms with annotated genes: cellular bud tip (11); cellular bud neck (33); cellular bud membrane (2)
Aspect: cellular component
Evidence codes: IBA biological aspect of ancestor; IDA direct assay

Genes annotated directly (5):
- ACT1 (actin): located in, IDA PMID:3540192
- CSA1 (Csa1p): located in, IDA PMID:10652105
- RGA2 (Rga2p): is active in, IBA
- RGD1 (Rgd1p): is active in, IBA
- WAL1 (actin-binding protein): located in, IDA PMID:15075276

Further genes annotated to more specific terms (38):
SEC4, IQG1, BNR1, RSR1, CDC42, BUD2, BOI2, SPA2, BNI1, CDC5, MOB2, MLC1, FMP45, SEC15, CDC12, CRL1, MEA1, MYO5, CAALFM_C205040CA, CAALFM_C600940CA, RAX2, BNI4, CDC3, INT1, SEP7,
SEC3, CBK1, SMT3, NUM11, CYK3, MYO1, KAR9, CDC10, HSL1, PHR1, GLC7, GIN4, CDC11
